Organism: Dictyostelium discoideum
Source: Gene Ontology annotations
Aspect: molecular function
Evidence codes: IEA electronic annotation

Genes annotated directly (1):
- DDB_G0281523 (hypothetical protein): enables, IEA

GO term: D-glucose binding
Binding to D-enantiomers of glucose.
Identifier: GO:0005536
Parent terms: is a monosaccharide binding
